Kinase: MAPK13 (mitogen-activated protein kinase 13)
Organism: Homo sapiens
Source: KEA3, PhosD.All library
Content: substrates predicted by PhosD

Predicted substrates (73):
- AIP (AHR interacting HSP90 co-chaperone)
- AKT1 (AKT serine/threonine kinase 1)
- AKT2 (AKT serine/threonine kinase 2)
- ATM (ATM serine/threonine kinase)
- ATR (ATR checkpoint kinase)
- AURKA (aurora kinase A)
- BRAF (B-Raf proto-oncogene, serine/threonine kinase)
- CAMKK2 (calcium/calmodulin dependent protein kinase kinase 2)
- CDK1 (cyclin dependent kinase 1)
- CDK16 (cyclin dependent kinase 16)
- CHUK (component of inhibitor of nuclear factor kappa B kinase complex)
- CLK1 (CDC like kinase 1)
- CLTC (clathrin heavy chain)
- CSK (C-terminal Src kinase)
- CSNK2A1 (casein kinase 2 alpha 1)
- DYRK1A (dual specificity tyrosine phosphorylation regulated kinase 1A)
- DYRK1B (dual specificity tyrosine phosphorylation regulated kinase 1B)
- EEF2K (eukaryotic elongation factor 2 kinase)
- EGFR (epidermal growth factor receptor)
- EPAS1 (endothelial PAS domain protein 1)
- GRK2 (G protein-coupled receptor kinase 2)
- GSK3A (glycogen synthase kinase 3 alpha)
- GSK3B (glycogen synthase kinase 3 beta)
- HAND1 (heart and neural crest derivatives expressed 1)
- HAND2 (heart and neural crest derivatives expressed 2)
- HIF1A (hypoxia inducible factor 1 subunit alpha)
- LATS2 (large tumor suppressor kinase 2)
- LCK (LCK proto-oncogene, Src family tyrosine kinase)
- LIMK1 (LIM domain kinase 1)
- LRRK2 (leucine rich repeat kinase 2)
- MAP2K6 (mitogen-activated protein kinase kinase 6)
- MAP3K3 (mitogen-activated protein kinase kinase kinase 3)
- MAP3K4 (mitogen-activated protein kinase kinase kinase 4)
- MAPK12 (mitogen-activated protein kinase 12)
- MAPK13 (mitogen-activated protein kinase 13)
- MAPK14 (mitogen-activated protein kinase 14)
- MAPK8 (mitogen-activated protein kinase 8)
- MAPK9 (mitogen-activated protein kinase 9)
- MAPKAPK2 (MAPK activated protein kinase 2)
- MAPKAPK3 (MAPK activated protein kinase 3)
- MAPKAPK5 (MAPK activated protein kinase 5)
- MAX (MYC associated transcriptional regulator X)
- MGA (MAX dimerization protein MGA)
- MNT (MAX network transcriptional repressor)
- MXD1 (MAX dimerization protein 1)
- MXD4 (MAX dimerization protein 4)
- MYC (MYC proto-oncogene, bHLH transcription factor)
- MYCL (MYCL proto-oncogene, bHLH transcription factor)
- MYCN (MYCN proto-oncogene, bHLH transcription factor)
- NEK9 (NIMA related kinase 9)
- NOXA1 (NADPH oxidase activator 1)
- PDPK1 (3-phosphoinositide dependent protein kinase 1)
- PIM1 (Pim-1 proto-oncogene, serine/threonine kinase)
- PRKAA1 (protein kinase AMP-activated catalytic subunit alpha 1)
- PRKAA2 (protein kinase AMP-activated catalytic subunit alpha 2)
- PRKACA (protein kinase cAMP-activated catalytic subunit alpha)
- PRKACB (protein kinase cAMP-activated catalytic subunit beta)
- PRKACG (protein kinase cAMP-activated catalytic subunit gamma)
- PRKD1 (protein kinase D1)
- PRKDC (protein kinase, DNA-activated, catalytic subunit)
- RAF1 (Raf-1 proto-oncogene, serine/threonine kinase)
- RPS6KA1 (ribosomal protein S6 kinase A1)
- RPS6KB1 (ribosomal protein S6 kinase B1)
- RPS6KB2 (ribosomal protein S6 kinase B2)
- SIK1 (salt inducible kinase 1)
- SRC (SRC proto-oncogene, non-receptor tyrosine kinase)
- SRPK1 (SRSF protein kinase 1)
- SRPK2 (SRSF protein kinase 2)
- STK11 (serine/threonine kinase 11)
- TCF3 (transcription factor 3)
- TLK1 (tousled like kinase 1)
- TRRAP (transformation/transcription domain associated protein)
- USF1 (upstream transcription factor 1)
